Gene list: Tenosynovitis
Species: Homo sapiens
Database: Harmonizome dataset DisGeNET Gene-Disease Associations
Link: https://www.disgenet.org/browser/0/1/0/C0039520
Set type: disease
Association: gene-disease associations curated from genetic association studies
Measurement: genetic association by data aggregation from genome-wide association and other genetic association studies

Genes (7):
CCL8 CRP CYP19A1 PRTN3 SLC40A1 SMUG1 TNF
